PMC4536973 F1
Homo sapiens, Enrichr library PFOCR Pathways 2023

Study: PMC4536973
Set type: genes read from a pathway figure of a published paper
Resource: https://pfocr.wikipathways.org/

Genes (9):
EGFR, FGF1, PI3, RASGRP1, BMP2, MMP9, WNT3, SMAD3, SMAD2
